GO term: positive regulation of mRNA metabolic process
Species: Rattus norvegicus
Database: Gene Ontology annotations
Description: Any process that activates or increases the frequency, rate or extent of mRNA metabolic process.
Identifier: GO:1903313
Synonyms: positive regulation of mRNA metabolism; up regulation of mRNA metabolic process; up regulation of mRNA metabolism; up-regulation of mRNA metabolic process; up-regulation of mRNA metabolism; upregulation of mRNA metabolic process
Parent terms: is a positive regulation of RNA metabolic process; is a regulation of mRNA metabolic process
Regulates: positively regulates mRNA metabolic process
Child terms with annotated genes: positive regulation of mRNA processing (29); positive regulation of mRNA catabolic process (185); positive regulation of mRNA modification (1)
Aspect: biological process
Evidence codes: IEA electronic annotation

Genes annotated directly (1):
- Upf1 (UPF1, RNA helicase and ATPase): involved in, IEA

Further genes annotated to more specific terms (212):
Khsrp Mir665 Zc3h12a Mir200c Apobec1 Mir130b Mir106a Mov10 Mir142 Tnrc6a Mirlet7c-2 Mir144 Mir320a Samd4a Eif4a3 Mir181a-1 Mir23a Dcp2 Cnot7 Tut1 Celf3 Mir200b Eif4enif1 Alkbh5 Mir708
Mir340-2 Mir350-2 Mir20b Piwil2 Slc39a5 Mir7578 Rock1 Tra2a Dcps Exosc10 Piwil1 Mir497 Mir146a Rbm24 Zfp36l3 Celf1 Mir1 Tut4 Nup98 Fto Mir145 Tardbp Cpeb3 Cnot1 Obi1
Hmx2 Mir326 Dnd1 Rc3h1 Celf4 Mir210 Mir128-2 Mir181d Zc3h12d Nanos1 Qki Mir128-1 Mir9-1 Mir3582 Ythdf2 Mir151 Thrap3 Mir93 Mir181b1 Mir135b Mir196b-2 Ncbp2 Mir342 Mir29b-3 Mir100
Mir181b2 Btg2 Mir322 Rbmxl1 Ythdf3 Cnot6l Cnot6 Tob1 Lmntd2 Pum1 Elavl1 Mir193a Snrnp70 Cnot2 Mir125b2 Cdc73 Mir365b Mir223 Rida Mettl3 Mir206 Mir181c Dcp1b Piwil4 Mir185
Hnrnpr Pan2 Mir19b1 Mir423 Fxr1 Adarb1 Mettl14 Ago3 Pabpn1l Rps6kb1 Mir9-2 Mirlet7c-1 Mir125a Mir196a2 Mirlet7a-2 Patl2 Mettl16 Pde12 Zfp36l1 Mir96 Mir211 Fxr2 Mir191 Pnldc1 Plekhn1
Dis3l2 Hspa8 Mir337 Mirlet7a1 Tnrc6c Mir27a Pabpc1 Mir18a Prdx6 Mir190b Dcp1a Tnrc6b Cnot8 Nanos3 Mir29b2 Rock2 Nanos2 Ttc5 Mir212 Trim71 Zc3h12b Mir140 Mir20a Mir34b Mir451a
Zfp64 Dhx36 Mir26b Zfp36 Mir125b1 Mir17 Patl1 Pnpt1 Tcea1 Noct Tra2b Mir24-1 Prr5l Gtpbp1 Ccnb1 Cnot9 Ythdf1 Mlh1 Dazap1 Mir98 Mir30b Mir130a Hnrnpd Snw1 Pan3
Mir192 Zc3hav1 Mir544 Gtsf1 Mirlet7b Mir24-2 Ago2 Mir322-2 Gigyf2 Parn Mir196b Mir19a Mir350 Mir9-3 Mir133a1 Mir27b Cnot3 Mir195 Helz Mir29b1 Mir1a-1 Mir181a2 Mir196a1 Zfp36l2 Ncbp1
Nynrin Mir204 Eif1 Mir19b2 Mir340 Tut7 Mir106b Mir137 Prpf19 Rc3h2 C5h1orf94 Mir214
